Organism: Homo sapiens
Source: Enrichr library Jensen TISSUES
Set type: genes or proteins expressed in a tissue or cell type
Resource: http://tissues.jensenlab.org/

Genes (19):
- KCNIP2 (potassium voltage-gated channel interacting protein 2)
- FBL (fibrillarin rRNA 2'-O-methyltransferase)
- MGAT4B (alpha-1,3-mannosyl-glycoprotein 4-beta-N-acetylglucosaminyltransferase B)
- FBXL20 (F-box and leucine rich repeat protein 20)
- CPNE8 (copine 8)
- PRDM4 (PR/SET domain 4)
- CKAP4 (cytoskeleton associated protein 4)
- DCAF12L1 (DDB1 and CUL4 associated factor 12 like 1)
- MGAT4A (alpha-1,3-mannosyl-glycoprotein 4-beta-N-acetylglucosaminyltransferase A)
- UBXN2A (UBX domain protein 2A)
- SLC7A6OS (solute carrier family 7 member 6 opposite strand)
- SVIP (small VCP interacting protein)
- HSA-MIR-188-5P
- B4GALT6 (beta-1,4-galactosyltransferase 6)
- FKBP6 (FKBP prolyl isomerase family member 6 (inactive))
- CPZ (carboxypeptidase Z)
- ATG16L2 (autophagy related 16 like 2)
- RNPC3 (RNA binding region (RNP1, RRM) containing 3)
- LGALSL (galectin like)

Gene set: Epi
